Organism: Homo sapiens
Source: Harmonizome dataset GeneRIF Biological Term Annotations
Set type: biological term
Association: gene-biological term associations from literature-supported statements describing functions of genes
Measurement: association by literature curation

Genes (85):
- AVPR1A (arginine vasopressin receptor 1A)
- FABP2 (fatty acid binding protein 2)
- CCR2 (C-C motif chemokine receptor 2)
- LEP (leptin)
- FOXA2 (forkhead box A2)
- CHRNA4 (cholinergic receptor nicotinic alpha 4 subunit)
- TOMM40 (translocase of outer mitochondrial membrane 40)
- VWF (von Willebrand factor)
- ACTN3 (actinin alpha 3)
- GGT1 (gamma-glutamyltransferase 1)
- IL1B (interleukin 1 beta)
- INSIG2 (insulin induced gene 2)
- APOB (apolipoprotein B)
- ICAM1 (intercellular adhesion molecule 1)
- SPP1 (secreted phosphoprotein 1)
- SHBG (sex hormone binding globulin)
- IL18 (interleukin 18)
- CRP (C-reactive protein)
- MTHFR (methylenetetrahydrofolate reductase)
- GAD2 (glutamate decarboxylase 2)
- IL6R (interleukin 6 receptor)
- PPARGC1B (PPARG coactivator 1 beta)
- IL6 (interleukin 6)
- APOE (apolipoprotein E)
- APOC3 (apolipoprotein C3)
- WFS1 (wolframin ER transmembrane glycoprotein)
- LEPR (leptin receptor)
- ADRB2 (adrenoceptor beta 2)
- BGLAP (bone gamma-carboxyglutamate protein)
- UCP2 (uncoupling protein 2)
- MC1R (melanocortin 1 receptor)
- NOS3 (nitric oxide synthase 3)
- VCAM1 (vascular cell adhesion molecule 1)
- CD36 (CD36 molecule (CD36 blood group))
- SCN1B (sodium voltage-gated channel beta subunit 1)
- ADRA2B (adrenoceptor alpha 2B)
- KCNH2 (potassium voltage-gated channel subfamily H member 2)
- LIPC (lipase C, hepatic type)
- PCSK9 (proprotein convertase subtilisin/kexin type 9)
- IL6ST (interleukin 6 cytokine family signal transducer)
- TCF7L2 (transcription factor 7 like 2)
- IGF1 (insulin like growth factor 1)
- APP (amyloid beta precursor protein)
- FADS1 (fatty acid desaturase 1)
- MTR (5-methyltetrahydrofolate-homocysteine methyltransferase)
- ALPL (alkaline phosphatase, biomineralization associated)
- LPL (lipoprotein lipase)
- SPG7 (SPG7 matrix AAA peptidase subunit, paraplegin)
- KCNQ1 (potassium voltage-gated channel subfamily Q member 1)
- AGER (advanced glycosylation end-product specific receptor)
- SOD1 (superoxide dismutase 1)
- NOS2 (nitric oxide synthase 2)
- ANG (angiogenin)
- RBP4 (retinol binding protein 4)
- CETP (cholesteryl ester transfer protein)
- COMT (catechol-O-methyltransferase)
- ACE (angiotensin I converting enzyme)
- GCK (glucokinase)
- KLK3 (kallikrein related peptidase 3)
- GPT (glutamic--pyruvic transaminase)
- GCKR (glucokinase regulator)
- GSTM1 (glutathione S-transferase mu 1)
- MT-ND2 (mitochondrially encoded NADH dehydrogenase 2)
- FSHB (follicle stimulating hormone subunit beta)
- ADIPOQ (adiponectin, C1Q and collagen domain containing)
- EDN1 (endothelin 1)
- IGFBP2 (insulin like growth factor binding protein 2)
- ANXA5 (annexin A5)
- MAPT (microtubule associated protein tau)
- AHSG (alpha 2-HS glycoprotein)
- PON1 (paraoxonase 1)
- HHEX (hematopoietically expressed homeobox)
- NPY (neuropeptide Y)
- FTO (FTO alpha-ketoglutarate dependent dioxygenase)
- CCL2 (C-C motif chemokine ligand 2)
- GHRL (ghrelin and obestatin prepropeptide)
- KCNMB1 (potassium calcium-activated channel subfamily M regulatory beta subunit 1)
- PARP1 (poly(ADP-ribose) polymerase 1)
- LBP (lipopolysaccharide binding protein)
- CPT1B (carnitine palmitoyltransferase 1B)
- SERPINE1 (serpin family E member 1)
- CXCL5 (C-X-C motif chemokine ligand 5)
- LMNA (lamin A/C)
- CDKN2B (cyclin dependent kinase inhibitor 2B)
- GNB3 (G protein subunit beta 3)

Gene set: middleaged
